Organism: Homo sapiens
Source: Enrichr library Rummagene transcription factors
Set type: gene sets mined from supplementary tables of open-access papers
Resource: https://rummagene.com/

Genes (27):
- CXCL2 (C-X-C motif chemokine ligand 2)
- MIF (macrophage migration inhibitory factor)
- KITLG (KIT ligand)
- CRP (C-reactive protein)
- TNFSF10 (TNF superfamily member 10)
- VEGFA (vascular endothelial growth factor A)
- CCL5 (C-C motif chemokine ligand 5)
- IL9 (interleukin 9)
- IL2 (interleukin 2)
- CCL27 (C-C motif chemokine ligand 27)
- IL18 (interleukin 18)
- IL16 (interleukin 16)
- IL6 (interleukin 6)
- CXCL3 (C-X-C motif chemokine ligand 3)
- CXCL9 (C-X-C motif chemokine ligand 9)
- IL7 (interleukin 7)
- CCL7 (C-C motif chemokine ligand 7)
- IL5 (interleukin 5)
- CSF3 (colony stimulating factor 3)
- HGF (hepatocyte growth factor)
- IL17A (interleukin 17A)
- CCL2 (C-C motif chemokine ligand 2)
- IL4 (interleukin 4)
- IL13 (interleukin 13)
- CXCL1 (C-X-C motif chemokine ligand 1)
- IL10 (interleukin 10)
- CSF1 (colony stimulating factor 1)

Gene set: PMC9978757-bmjmed-2022-000157supp002.xlsx-ST5 - MR Results-Outcome NR3C2
Study: PMC9978757
